# negative regulation of saliva secretion

Organism: Canis lupus familiaris
Source: Gene Ontology annotations
Aspect: biological process
Evidence codes: IEA electronic annotation

Any process that stops, prevents or reduces the frequency, rate or extent of saliva secretion.

Genes annotated directly (2):
- NEUROG1 (neurogenin 1): involved in, IEA
- TIFAB (TIFA inhibitor): involved in, IEA

Identifier: GO:1905747
Synonyms: down regulation of saliva secretion; down regulation of salivation; down-regulation of saliva secretion; down-regulation of salivation; downregulation of saliva secretion; downregulation of salivation
Parent terms: is a regulation of saliva secretion; is a negative regulation of secretion; is a negative regulation of digestive system process
Regulates: negatively regulates saliva secretion
